# H3K36me3 Brain Substantia Nigra

Organism: Homo sapiens
Source: Enrichr library Epigenomics Roadmap HM ChIP-seq
Set type: genes marked by a histone modification in a cell type, from ChIP-seq
Resource: http://www.roadmapepigenomics.org/

Genes (119):
- MIR568 (microRNA 568)
- ATP6V0D1 (ATPase H+ transporting V0 subunit d1)
- SEC16B (SEC16 homolog B, endoplasmic reticulum export factor)
- MIR671 (microRNA 671)
- MVP (major vault protein)
- SPATA25 (spermatogenesis associated 25)
- SNORD32A (small nucleolar RNA, C/D box 32A)
- TSSK4 (testis specific serine kinase 4)
- RPS5 (ribosomal protein S5)
- SLC25A11 (solute carrier family 25 member 11)
- RRP8 (ribosomal RNA processing 8)
- OR10AD1 (olfactory receptor family 10 subfamily AD member 1)
- TAS2R3 (taste 2 receptor member 3)
- ZNF117 (zinc finger protein 117)
- MSH4 (mutS homolog 4)
- TTC33 (tetratricopeptide repeat domain 33)
- PSMC3IP (PSMC3 interacting protein)
- ZNF732 (zinc finger protein 732)
- ANKZF1 (ankyrin repeat and zinc finger peptidyl tRNA hydrolase 1)
- GHRL (ghrelin and obestatin prepropeptide)
- MIR186 (microRNA 186)
- CYB5D1 (cytochrome b5 domain containing 1)
- ACY1 (aminoacylase 1)
- ACYP1 (acylphosphatase 1)
- DNAJB7 (DnaJ heat shock protein family (Hsp40) member B7)
- ZNF728 (zinc finger protein 728)
- TMEM147 (transmembrane protein 147)
- ZNF726 (zinc finger protein 726)
- EEF1G (eukaryotic translation elongation factor 1 gamma)
- NDUFS3 (NADH:ubiquinone oxidoreductase core subunit S3)
- CAD (carbamoyl-phosphate synthetase 2, aspartate transcarbamylase, and dihydroorotase)
- TUSC2 (tumor suppressor 2, mitochondrial calcium regulator)
- TIMM8B (translocase of inner mitochondrial membrane 8 homolog B)
- RBM33 (RNA binding motif protein 33)
- MAMDC4 (MAM domain containing 4)
- GPR146 (G protein-coupled receptor 146)
- UTRN (utrophin)
- SERINC4 (serine incorporator 4)
- ZNF490 (zinc finger protein 490)
- MGAT5 (alpha-1,6-mannosylglycoprotein 6-beta-N-acetylglucosaminyltransferase)
- TAS2R4 (taste 2 receptor member 4)
- SNORA62 (small nucleolar RNA, H/ACA box 62)
- UTP14A (UTP14A small subunit processome component)
- TSG101 (tumor susceptibility 101)
- ABHD16B (abhydrolase domain containing 16B)
- MIR103A2 (microRNA 103a-2)
- SIPA1L2 (signal induced proliferation associated 1 like 2)
- ZNF595 (zinc finger protein 595)
- ZNF90 (zinc finger protein 90)
- SDHD (succinate dehydrogenase complex subunit D)
- POMGNT1 (protein O-linked mannose N-acetylglucosaminyltransferase 1 (beta 1,2-))
- JMJD8 (jumonji domain containing 8)
- DNAJB9 (DnaJ heat shock protein family (Hsp40) member B9)
- SNORD33 (small nucleolar RNA, C/D box 33)
- MIR330 (microRNA 330)
- ZNF716 (zinc finger protein 716)
- ZNF708 (zinc finger protein 708)
- RPS15A (ribosomal protein S15a)
- NIP7 (nucleolar pre-rRNA processing protein NIP7)
- KBTBD4 (kelch repeat and BTB domain containing 4)
- SNORA64 (small nucleolar RNA, H/ACA box 64)
- POLR2C (RNA polymerase II subunit C)
- DDI2 (DDI proteasomal shuttling factor 2)
- CD27 (CD27 molecule)
- PCDHB13 (protocadherin beta 13)
- TULP4 (TUB like protein 4)
- MIR103A1 (microRNA 103a-1)
- SLC13A3 (solute carrier family 13 member 3)
- PTPRA (protein tyrosine phosphatase receptor type A)
- GANAB (glucosidase II alpha subunit)
- LIPT2 (lipoyl(octanoyl) transferase 2)
- CCDC142 (coiled-coil domain containing 142)
- RDH5 (retinol dehydrogenase 5)
- AGER (advanced glycosylation end-product specific receptor)
- S100B (S100 calcium binding protein B)
- RNF167 (ring finger protein 167)
- TMED6 (transmembrane p24 trafficking protein 6)
- TRAK1 (trafficking kinesin protein 1)
- MIR877 (microRNA 877)
- NCOA1 (nuclear receptor coactivator 1)
- RC3H1 (ring finger and CCCH-type domains 1)
- TBCB (tubulin folding cofactor B)
- SDCBP2 (syndecan binding protein 2)
- SNORD34 (small nucleolar RNA, C/D box 34)
- MIR451A (microRNA 451a)
- MIR144 (microRNA 144)
- RNF40 (ring finger protein 40)
- ZNF35 (zinc finger protein 35)
- MIR106B (microRNA 106b)
- MRPS16 (mitochondrial ribosomal protein S16)
- ZNHIT2 (zinc finger HIT-type containing 2)
- MIR26A2 (microRNA 26a-2)
- MIR451B (microRNA 451b)
- BNIPL (BCL2 interacting protein like)
- PPFIA4 (PPFI scaffold protein A4)
- DENND2A (DENN domain containing 2A)
- TGM1 (transglutaminase 1)
- POLR2I (RNA polymerase II subunit I)
- UTP14C (UTP14C small subunit processome component)
- DNASE1 (deoxyribonuclease 1)
- TET3 (tet methylcytosine dioxygenase 3)
- ZNF718 (zinc finger protein 718)
- ATG9A (autophagy related 9A)
- USP21 (ubiquitin specific peptidase 21)
- MIR30D (microRNA 30d)
- MIR3064 (microRNA 3064)
- DYRK1B (dual specificity tyrosine phosphorylation regulated kinase 1B)
- ILK (integrin linked kinase)
- UBA5 (ubiquitin like modifier activating enzyme 5)
- ZNF383 (zinc finger protein 383)
- APOBEC2 (apolipoprotein B mRNA editing enzyme catalytic subunit 2)
- ATRIP (ATR interacting protein)
- PCDHB8 (protocadherin beta 8)
- LAT (linker for activation of T cells)
- GDI1 (GDP dissociation inhibitor 1)
- SCAMP3 (secretory carrier membrane protein 3)
- MIR1249 (microRNA 1249)
- DQX1 (DEAQ-box RNA dependent ATPase 1)
- MIR26B (microRNA 26b)
